Organism: Canis lupus familiaris
Source: Gene Ontology annotations
Aspect: biological process
Evidence codes: IEA electronic annotation

Genes annotated directly: involved in, IEA (8):
- TWIST1 (twist family bHLH transcription factor 1)
- SOX4 (SRY-box transcription factor 4)
- SMAD6 (SMAD family member 6)
- MRPL17 (mitochondrial ribosomal protein L17)
- BMPR1A (bone morphogenetic protein receptor type 1A)
- ACVR1 (activin A receptor type 1)
- BMPR2 (bone morphogenetic protein receptor type 2)
- ADAMTS19 (ADAM metallopeptidase with thrombospondin type 1 motif 19)

Further genes annotated to more specific terms (2):
- NOTCH1 (notch receptor 1)
- ZFPM1 (zinc finger protein, FOG family member 1)

GO term: mitral valve morphogenesis
The process in which the structure of the mitral valve is generated and organized.
Identifier: GO:0003183
Parent terms: is a atrioventricular valve morphogenesis; part of mitral valve development
Child terms with annotated genes: mitral valve formation (2)
